Disease: spinocerebellar ataxia 4
Species: Danio rerio
Database: Alliance of Genome Resources disease annotations
Description: An autosomal dominant cerebellar ataxia that is characterized by progressive ataxia, dysarthria and peripheral neuropathy that has material basis in heterozygous trinucleotide repeat expansion (GGCn) in the ZFHX3 gene on chromosome 16q22.
Identifier: DOID:0050957
Synonyms: SCA4; spinocerebellar ataxia, autosomal dominant, with sensory axonal neuropathy; spinocerebellar ataxia type 4
Parent terms: is a autosomal dominant cerebellar ataxia
Evidence codes: IEA electronic annotation

Associated genes (3):
- zfhx3a (zinc finger homeobox 3a): implicated via orthology, IEA based on ZFHX3 (Hsa), zfh2 (Dme)
- zfhx3b (zinc finger homeobox 3b): implicated via orthology, IEA based on ZFHX3 (Hsa), zfh2 (Dme)
- zfhx4 (zinc finger homeobox 4): implicated via orthology, IEA based on zfh2 (Dme)
